microRNA set: GO0004028 3 chloroallyl aldehyde dehydrogenase activity
Species: Homo sapiens
Database: miEAA, miRWalk GO mature

microRNAs (16):
- hsa-miR-100-5p
- hsa-miR-7-5p
- hsa-miR-215-5p
- hsa-miR-34a-5p
- hsa-miR-145-5p
- hsa-miR-10a-5p
- hsa-miR-128-3p
- hsa-miR-148b-3p
- hsa-miR-193b-3p
- hsa-miR-155-5p
- hsa-miR-192-5p
- hsa-miR-27a-3p
- hsa-miR-615-3p
- hsa-miR-497-5p
- hsa-miR-92a-3p
- hsa-miR-124-3p
